Set: MP:0003402 decreased liver weight
Species: Mus musculus
Database: Enrichr library MGI Mammalian Phenotype 2017
Set type: genes associated with a phenotype

Genes (72):
- Agt (angiotensinogen)
- Ahr (aryl-hydrocarbon receptor)
- Aip (aryl-hydrocarbon receptor-interacting protein)
- Arf6 (ARF GTPase 6)
- Bag3 (BCL2-associated athanogene 3)
- Bmp5 (bone morphogenetic protein 5)
- Ccdc3 (coiled-coil domain containing 3)
- Ccng1 (cyclin G1)
- Cdh5 (cadherin 5)
- Ces1g (carboxylesterase 1G)
- Chst14 (carbohydrate sulfotransferase 14)
- Crbn (cereblon)
- Cxcl14 (C-X-C motif chemokine ligand 14)
- Dedd (death effector domain-containing)
- Dnajb9 (DnaJ heat shock protein family (Hsp40) member B9)
- Drd2 (dopamine receptor D2)
- Dusp1 (dual specificity phosphatase 1)
- Dyrk1a (dual-specificity tyrosine phosphorylation regulated kinase 1a)
- Efemp1 (epidermal growth factor-containing fibulin-like extracellular matrix protein 1)
- Eif2ak4 (eukaryotic translation initiation factor 2 alpha kinase 4)
- Eif3m (eukaryotic translation initiation factor 3, subunit M)
- Eif6 (eukaryotic translation initiation factor 6)
- Fabp2 (fatty acid binding protein 2, intestinal)
- Fabp5 (fatty acid binding protein 5, epidermal)
- Fabp6 (fatty acid binding protein 6)
- G0s2 (G0/G1 switch gene 2)
- Gcgr (glucagon receptor)
- Ghr (growth hormone receptor)
- Gnmt (glycine N-methyltransferase)
- Gper1 (G protein-coupled estrogen receptor 1)
- Grb14 (growth factor receptor bound protein 14)
- Hif1an (hypoxia-inducible factor 1, alpha subunit inhibitor)
- Jund (jun D proto-oncogene, AP-1 transcription factor subunit)
- Kcnq1ot1 (KCNQ1 overlapping transcript 1)
- Kiss1 (KiSS-1 metastasis-suppressor)
- Kiss1r (KISS1 receptor)
- Kl (klotho)
- Lgr4 (leucine-rich repeat-containing G protein-coupled receptor 4)
- Mapk6 (mitogen-activated protein kinase 6)
- Mapk8ip1 (mitogen-activated protein kinase 8 interacting protein 1)
- Mbd5 (methyl-CpG binding domain protein 5)
- Mdk (midkine)
- Mdm2 (MDM2 proto-oncogene)
- Met (met proto-oncogene, receptor tyrosine kinase)
- Mgat3 (mannoside acetylglucosaminyltransferase 3)
- Atr (ataxia telangiectasia and Rad3 related)
- Mstn (myostatin)
- Psap (prosaposin)
- Ncoa3 (nuclear receptor coactivator 3)
- Negr1 (neuronal growth regulator 1)
- Nfe2l2 (nuclear factor, erythroid derived 2, like 2)
- Pik3c2g (phosphatidylinositol-4-phosphate 3-kinase catalytic subunit type 2 gamma)
- Pla2g1b (phospholipase A2, group IB, pancreas)
- Pnlip (pancreatic lipase)
- Prl (prolactin)
- Ptn (pleiotrophin)
- Rcan2 (regulator of calcineurin 2)
- Selenbp1 (selenium binding protein 1)
- Senp1 (SUMO1/sentrin specific peptidase 1)
- Sertad2 (SERTA domain containing 2)
- Sik3 (SIK family kinase 3)
- Slc39a14 (solute carrier family 39 (zinc transporter), member 14)
- Snord116 (small nucleolar RNA, C/D box 116 cluster)
- Sra1 (steroid receptor RNA activator 1)
- Stard10 (StAR related lipid transfer domain containing 10)
- Stard4 (StAR related lipid transfer domain containing 4)
- Thra (thyroid hormone receptor alpha)
- Tkt (transketolase)
- Trp53 (transformation related protein 53)
- Wwox (WW domain-containing oxidoreductase)
- Xirp2 (xin actin-binding repeat containing 2)
- Zfp521 (zinc finger protein 521)
